regulation of smoothened signaling pathway
Drosophila melanogaster, Gene Ontology annotations

Any process that modulates the frequency, rate or extent of smoothened signaling.

Identifier: GO:0008589
Synonyms: regulation of hedgehog signaling pathway; regulation of hh signaling pathway; regulation of smoothened signalling pathway
Parent terms: is a regulation of signal transduction
Regulates: regulates smoothened signaling pathway
Child terms with annotated genes: negative regulation of smoothened signaling pathway (59); positive regulation of smoothened signaling pathway (45)
Aspect: biological process
Evidence codes: IMP mutant phenotype

Genes annotated directly (1):
- Nedd8 (Nedd8 ubiquitin like modifier): involved in, IMP PMID:12231629

Further genes annotated to more specific terms (93):
aPKC, apolpp, bam, bur, C3G, CG14182, CG5504, CkIalpha, CkIIalpha, cno, cos, Cul1, Cul3, Cul4, dally, dco, dlp, eff, flw, fu, Gas8, Gbeta13F, Gbeta76C, gish, Gprk1,
Gprk2, Gug, HDAC1, Herc4, Hipk, Hrs, hyx, krz, lwr, mir-10, mir-12, mir-14, mir-283, mir-5, mir-7, mir-932, mir-958, mir-960, mRNA-cap, mts, Nedd4, nej, Notum, Npl4, par-6,
Pi4KIIIalpha, pic, Pka-C1, Pka-R1, Pp1-13C, Pp1alpha-96A, Pp2A-29B, Pp4-19C, PPP4R2r, ptc, Rack1, Rap1, rdx, Roc1a, Rpn13, Sac1, sgg, shf, slmb, Smurf, sqh, Su(dx), Su(fu), Su(var)2-10, Sulf1,
Sumo, Sxl, Synj, tai, TER94, Tnpo, tow, trol, tws, Uba3, UbcE2M, Ubr3, Uch-L5, Ufd1, Ulp1, Usp7, Usp8, wdb
